Gene list: Drugs Targets in Autistic Disoreder (Hypothesis)
Species: Homo sapiens
Database: Enrichr library Elsevier Pathway Collection
Set type: genes taking part in a curated pathway
Resource: http://www.transgene.ru/disease-pathways/

Genes (22):
- BDNF (brain derived neurotrophic factor)
- APP (amyloid beta precursor protein)
- CREB1 (cAMP responsive element binding protein 1)
- IL6ST (interleukin 6 cytokine family signal transducer)
- RORA (RAR related orphan receptor A)
- SLC6A4 (solute carrier family 6 member 4)
- HTR2A (5-hydroxytryptamine receptor 2A)
- HTR2C (5-hydroxytryptamine receptor 2C)
- ACHE (acetylcholinesterase (Yt blood group))
- NTRK1 (neurotrophic receptor tyrosine kinase 1)
- NGFR (nerve growth factor receptor)
- NTRK3 (neurotrophic receptor tyrosine kinase 3)
- DRD3 (dopamine receptor D3)
- MECP2 (methyl-CpG binding protein 2)
- GRIN2C (glutamate ionotropic receptor NMDA type subunit 2C)
- NTRK2 (neurotrophic receptor tyrosine kinase 2)
- DRD2 (dopamine receptor D2)
- NPAS4 (neuronal PAS domain protein 4)
- IL6 (interleukin 6)
- HTR1A (5-hydroxytryptamine receptor 1A)
- EGR1 (early growth response 1)
- IL6R (interleukin 6 receptor)
